Organism: Mus musculus
Source: miEAA, GO Annotations indirect mature

microRNAs (8):
mmu-miR-223-3p, mmu-miR-329-3p, mmu-miR-362-3p, mmu-miR-466f-3p, mmu-miR-466q, mmu-miR-467f, mmu-miR-669c-3p, mmu-miR-7b-5p

microRNA set: orthogonal dichotomous subdivision of terminal units involved in lung branching morphogenesis (GO:0060488)
